# IgA vasculitis

Organism: Caenorhabditis elegans
Source: Alliance of Genome Resources disease annotations
Evidence codes: IEA electronic annotation

A hypersensitivity vasculitis that is characterized by purpura (purplish plaques), arthralgia, gastrointestinal upset, and/or glomerulonephritis, and may be related to increased immune response following an infection.

Associated genes (16):
- ZK1240.2 (RING-type domain-containing protein): implicated via orthology, IEA based on MEFV (Hsa)
- rcs-1 (RING-type domain-containing protein): implicated via orthology, IEA based on MEFV (Hsa)
- poml-2 (Arylesterase): implicated via orthology, IEA based on PON1 (Hsa)
- poml-4 (Arylesterase): implicated via orthology, IEA based on PON1 (Hsa)
- srp-8 (Serpin domain-containing protein): implicated via orthology, IEA based on AGT (Hsa)
- mec-6 (Mechanosensory abnormality protein 6): implicated via orthology, IEA based on PON1 (Hsa)
- C28G1.6 (RING-type domain-containing protein): implicated via orthology, IEA based on MEFV (Hsa)
- ZK1240.9 (RING-type domain-containing protein): implicated via orthology, IEA based on MEFV (Hsa)
- acn-1 (Inactive angiotensin-converting enzyme-related protein): implicated via orthology, IEA based on ACE (Hsa)
- ZK1240.3 (RING-type domain-containing protein): implicated via orthology, IEA based on MEFV (Hsa)
- srp-2 (Serpin domain-containing protein): implicated via orthology, IEA based on AGT (Hsa)
- srp-7 (Serpin domain-containing protein): implicated via orthology, IEA based on AGT (Hsa)
- srp-6 (Serpin domain-containing protein): implicated via orthology, IEA based on AGT (Hsa)
- poml-3 (SMP-30/Gluconolactonase/LRE-like region domain-containing protein): implicated via orthology, IEA based on PON1 (Hsa)
- F43C11.8 (RING-type domain-containing protein): implicated via orthology, IEA based on MEFV (Hsa)
- ZK1240.1 (RING-type domain-containing protein): implicated via orthology, IEA based on MEFV (Hsa)

Identifier: DOID:11123
Synonyms: allergic purpura; Anaphylactoid Purpura; autoimmune purpura; Hemorrhagic Vasculitis; Henoch Purpura; Henoch-Schoenlein purpura
Parent terms: is a purpura; is a vascular hemostatic disease; is a hypersensitivity vasculitis
